Disease: gingival fibromatosis 1
Species: Saccharomyces cerevisiae S288C
Database: Alliance of Genome Resources disease annotations
Description: A gingival fibromatosis that has material basis in heterozygous mutation in the SOS1 gene on chromosome 2p22.
Identifier: DOID:0070771
Synonyms: GGF1; GINGF; GINGF1; gingival fibromatosis, type 1; hereditary gingival fibromatosis 1; HGF
Parent terms: is a autosomal dominant disease; is a gingival fibromatosis
Evidence codes: IEA electronic annotation

Associated genes (1):
- CDC25 (Ras family guanine nucleotide exchange factor CDC25): implicated via orthology, IEA based on SOS1 (Hsa)
